# ZNF800 (zinc finger protein 800)

Organism: Homo sapiens
Source: ChEA3 tissue library, liver
Content: genes co-expressed with the factor in samples of this tissue

Co-expressed genes (300):
RSBN1, SRFBP1, SDE2, SMC5, MARCHF7, PBRM1, BCLAF1, RO60, PIBF1, RAPGEF6, RAB21, MYNN, PPP1R15B, REST, RANBP6, NOC3L, SETX, ARAP2, SCAF11, ZBTB11, TOPORS, ZNF148, PNPLA8, APC, PPP1R12A,
RASA2, ZNF484, RNF138, VCPIP1, TRIP11, PTPN4, CCNH, FGFR1OP2, KRR1, CENPC, ZNF136, FYTTD1, CEP85L, RESF1, PDE12, RB1, RBM7, XRN1, NAA16, PPP2R5E, EXOC5, DENND1B, ZNF654, NAA25, CWC22,
PNRC1, TRNT1, CHD1, ARF6, DNAJB14, SOCS4, KLHL28, ACAP2, KDM5A, GPATCH11, SLC16A7, ATR, FBXO34, CDC73, RLIG1, MIER1, SENP6, ICE2, LYST, ERCC6L2, CHIC2, RICTOR, SACM1L, CMTR2, MCPH1,
WDR7, ATAD2B, MORC3, IL18R1, CHD9, ERBIN, DPP8, PRMT9, ANKAR, ARHGAP15, RP3-415N12.1, TANK, STK17B, EPS15, HCFC2, KIAA0586, PDS5B, GPR174, USP38, TMX1, ATM, LRRC40, MKLN1, ZNF644, VPS13C,
CTDSPL2, PIK3CA, ZNF639, RLF, CLASP2, TBK1, ANKRD44, WDR36, RC3H1, G2E3, OTUD4, ZNF292, NPAT, ZNF678, MCM9, PHC3, TOP2B, ATP11B, HIPK1, CAB39, MTMR6, RP11-445J14.1, ZBTB1, AP5M1, STK17A,
SP4, LINS1, CAPN7, SLC25A40, ZNF17, CRY1, CDK17, IKZF1, AC083875.2, MSL2, WAPL, BACH1, RCSD1, UBE2D3, SPRY2, LNPEP, CEP76, NCOA1, MON2, CREBRF, RP11-366M4.11, ZFAND4, HGF, FOXN2, MIS18BP1,
RIF1, USP37, PTPN22, SLFN12L, SRSF7, RP11-354B3.1, CPEB4, ARL5A, QKI, TBC1D23, RHOH, GIMAP6, LIN7C, SPRTN, RP11-293A21.2, ATF2, RCBTB2, CCDC59, RNF169, USP45, THAP5, IL12RB2, CCDC186, RP11-16E23.4, DOCK8,
GTF2A1, ENPP4, UBR3, RASGRP1, UPRT, LY9, INPP4A, TRAPPC8, TPP2, ADRB2, TRGV8, EDEM3, CRYZP1, EXOC8, ABHD13, NEK1, POLK, TRMT11, LTN1, HBS1L, HAUS3, CAMK4, AOAH, ING3, TYW5,
LBR, ZZZ3, FBXO28, RP11-430L17.1, RP1-209B5.2, PTPN7, RP11-705C15.2, BRWD1, CCNT1, ARID4B, CFAP97, LZTFL1, UCHL5, SNX13, AASDH, TRIM23, FAM13B, ZNF394, CYLD, RAB3GAP2, CPSF2, DIS3, RP3-466I7.1, PPM1B, USP25,
CYRIA, SLK, KLHL15, AGTPBP1, ZNF85, PTPRC, CLEC2B, CELF2, ZNF235, ZDHHC21, RP11-640B6.1, GIMAP1-GIMAP5, CNOT7, RP11-10L12.1, ABCE1, KBTBD2, OSBPL8, ETNK1, PCGF6, SMCHD1, LIN54, EIF2S1, RP11-674I16.1, RAB8B, AQR,
RAD51B, PARP8, STRN, CBFB, ZNF184, CEP120, PJA2, PLCL2, BNIP2, YAF2, VPS37A, RP11-109N23.5, INTS6, LEMD3, DUSP1, NGLY1, NEMF, SNTN, JAK2, DDX5, RP11-477E3.2, TRGJP1, DOCK2, RP11-568G11.4, CNOT6L,
CRIPTOP6, ZNF451, DOCK10, ZNF721, FNIP1, MYLIP, PPP4R3B, RP1-261D10.1, PRKCH, WDSUB1, INPP5D, GTPBP10, PPIL4, GALNT4, KRIT1, YTHDC2, NAMPT, RNGTT, SLC71A1, TRGV9, DDX18, BRAF, USP33, EPM2AIP1, CCL3
